GOBP_NEGATIVE_REGULATION_OF_ENDOPEPTIDASE_ACTIVITY
Mus musculus, MSigDB 2026.2.Mm, GO biological process

negative regulation of endopeptidase activity

Exact source: GO:0010951

Members (22):
Serpina1d, Crb2, Spock3, Spink1, Serpina1b, Serpina1a, Serpinb1c, Serpina1e, Serpinb1a, Spink6, Stfa2, Spink2, Serpinb13, A2m, Serpinb8, Timp1, Renbp, Stfa1, Serpine1, Fetub, Gapdh, Serpinb1b
